Organism: Caenorhabditis elegans
Source: WormBase phenotype annotations

Genes whose perturbation gives this phenotype (4):
- emb-9 (Collagen alpha-1(IV) chain): (allele) WBPaper00001894
- let-2 (Collagen alpha-2(IV) chain): (allele) WBPaper00001894
- pat-11: (allele) WBPaper00001894
- pxl-1 (Paxillin homolog 1): (allele) WBPaper00038481

Phenotype: pharyngeal muscle paralyzed
Pharyngeal muscle is immobilized resulting in lack of pumping or lack of response to external stimulation.
Identifier: WBPhenotype:0000413
Parent terms: is a pharyngeal contraction variant
